Organism: Rattus norvegicus
Source: miEAA, miRWalk GO mature

microRNAs (3):
- rno-miR-1-3p
- rno-miR-15b-5p
- rno-miR-16-5p

microRNA set: GO0045636 positive regulation of melanocyte differentiation
